Organism: Macaca mulatta
Source: Gene Ontology annotations
Aspect: molecular function
Evidence codes: IBA biological aspect of ancestor; IEA electronic annotation

Genes annotated directly (2):
- MAT2A: enables, IEA
- MAT1A: enables, IEA; IBA

GO term: methionine adenosyltransferase activity
Catalysis of the reaction: ATP + L-methionine + H2O = phosphate + diphosphate + S-adenosyl-L-methionine.
Identifier: GO:0004478
Parent terms: is a transferase activity, transferring alkyl or aryl (other than methyl) groups
